Organism: Gallus gallus
Source: Gene Ontology annotations
Aspect: biological process
Evidence codes: IEA electronic annotation

Genes annotated directly (1):
- A0A8V1A7R6: involved in, IEA

Further genes annotated to more specific terms (1):
- TBX5 (T-box 5)

GO term: His-Purkinje system cell differentiation
The process in which a relatively unspecialized cell acquires the specialized structural and/or functional features of a cell of the His-Purkinje system. These cells form the fibers regulate cardiac muscle contraction in the ventricles.
Identifier: GO:0060932
Parent terms: is a cardiac muscle cell differentiation; part of His-Purkinje system development
Child terms with annotated genes: atrioventricular bundle cell differentiation (2)
